Organism: Rattus norvegicus
Source: Gene Ontology annotations
Aspect: biological process
Further genes annotated only to more specific terms: 1036
Evidence codes: IEA electronic annotation; ISO sequence orthology

Genes annotated directly (2):
- Gli2 (GLI family zinc finger 2): acts upstream of or within, ISO
- Gli3 (GLI family zinc finger 3): acts upstream of or within, ISO

Genes annotated directly: involved in, IEA (10):
- Adgrg1 (adhesion G protein-coupled receptor G1)
- Ahr (aryl hydrocarbon receptor)
- Bmper (BMP-binding endothelial regulator)
- Lrp2 (LDL receptor related protein 2)
- Plxna2 (plexin A2)
- Plxna4 (plexin A4)
- Prox2 (prospero homeobox 2)
- Sall1 (spalt-like transcription factor 1)
- Sim1 (SIM bHLH transcription factor 1)
- Sim2 (SIM bHLH transcription factor 2)

GO term: tube development
The process whose specific outcome is the progression of a tube over time, from its initial formation to a mature structure. Epithelial and endothelial tubes transport gases, liquids and cells from one site to another and form the basic structure of many organs and tissues including lung and trachea, kidney, the mammary gland, the vascular system and the gastrointestinal and urinary-genital tracts.
Identifier: GO:0035295
Parent terms: is a anatomical structure development; part of multicellular organism development
Child terms with annotated genes: neural tube development (191); respiratory tube development (278); embryonic heart tube development (91); tube morphogenesis (714); metanephric part of ureteric bud development (3); digestive tract development (175); oviduct development (7); semicircular canal development (12); common bile duct development (7); seminal vesicle epithelium development (1); paramesonephric duct development (5); renal tubule development (112); otic vesicle development (14); proximal convoluted tubule segment 2 development (1); collecting duct development (16); mesonephric tubule development (104); metanephric tubule development (27); nephric duct development (17); ureter development (19); seminiferous tubule development (28); epididymis development (7)
